# REACTOME_CHONDROITIN_SULFATE_DERMATAN_SULFATE_METABOLISM

Organism: Homo sapiens
Source: MSigDB 2026.2.Hs, Reactome pathways

Chondroitin sulfate/dermatan sulfate metabolism

Members (37):
ARSB, BCAN, BGN, CHPF, CHPF2, CHST11, CHST12, CHST13, CHST14, CHST15, CHST3, CHST7, CHST9, CHSY1, CHSY3, CSGALNACT1, CSGALNACT2, CSPG4, CSPG5, DCN, DSE, DSEL, GLB1, GLB1L, GLB1L2,
GLB1L3, GUSB, HEXA, HEXB, HYAL1, HYAL3, HYAL4, IDS, IDUA, NCAN, UST, VCAN

Exact source: R-HSA-1793185
